# P00015 Circadian clock system

Organism: Homo sapiens
Source: miEAA, miRWalk Pathways mature

microRNAs (21):
- hsa-miR-532-3p
- hsa-miR-324-5p
- hsa-miR-182-5p
- hsa-miR-17-5p
- hsa-miR-494-3p
- hsa-miR-33a-5p
- hsa-miR-149-5p
- hsa-miR-590-3p
- hsa-miR-141-3p
- hsa-miR-93-5p
- hsa-let-7b-5p
- hsa-miR-484
- hsa-miR-142-3p
- hsa-miR-24-3p
- hsa-miR-30c-5p
- hsa-miR-340-5p
- hsa-miR-335-5p
- hsa-miR-21-5p
- hsa-miR-106b-5p
- hsa-miR-130b-3p
- hsa-miR-26b-5p
